Curated Gene Ontology annotations of one organism
Evidence codes: EXP inferred from experiment; IDA direct assay; IMP mutant phenotype; IPI physical interaction; ISS sequence or structural similarity

actin cytoskeleton (cellular component, GO:0015629)
- P86292 (Cofilin/actin-depolymerizing factor homolog 1): located in, ISS
- P86293 (Cofilin/actin-depolymerizing factor homolog 2): located in, ISS
- PFHG_02206 (Profilin): located in, IDA PMID:19000816

actin filament (cellular component, GO:0005884)
- ACT2 (Actin-2): located in, ISS
- ACT1 (Actin-1): located in, IDA PMID:15670824

cytoplasm (cellular component, GO:0005737)
- P86292: located in, ISS
- ACT2: located in, ISS
- P86293: located in, ISS
- ACT1: located in, ISS

cytostome (cellular component, GO:0031910)
- PMII (Plasmepsin II): located in, IDA PMID:9169469
- PMI (Plasmepsin I): located in, IDA PMID:9169469

endoplasmic reticulum membrane (cellular component, GO:0005789)
- PMV (Plasmepsin V): located in, EXP PMID:16024107

food vacuole (cellular component, GO:0020020)
- PMII: located in, IDA PMID:11782538; located in, IDA PMID:9169469
- PMIII (Plasmepsin III): located in, IDA PMID:11782538
- PMI: located in, IDA PMID:11782538; located in, IDA PMID:9169469
- FLN (Falcilysin): located in, IDA PMID:10542284
- PMIV (Plasmepsin IV): located in, IDA PMID:11782538; located in, IDA PMID:12850260

membrane (cellular component, GO:0016020)
- PMII: located in, EXP PMID:9169469
- PMI: located in, EXP PMID:9169469

nucleus (cellular component, GO:0005634)
- ACT1: located in, ISS

vacuolar lumen (cellular component, GO:0005775)
- PMII: located in, EXP PMID:9169469; located in, EXP PMID:11782538
- PMIII: located in, EXP PMID:11782538
- PMI: located in, EXP PMID:11782538; located in, EXP PMID:2007860; located in, EXP PMID:8313875
- PMIV: located in, EXP PMID:12850260; located in, EXP PMID:11782538

vacuolar membrane (cellular component, GO:0005774)
- PMII: located in, EXP PMID:9169469
- FLN: located in, EXP PMID:10542284

vesicle (cellular component, GO:0031982)
- FLN: located in, EXP PMID:12876284

1-deoxy-D-xylulose-5-phosphate reductoisomerase activity (molecular function, GO:0030604)
- DXR (1-deoxy-D-xylulose 5-phosphate reductoisomerase, apicoplastic): enables, EXP PMID:10477522

2-C-methyl-D-erythritol 2,4-cyclodiphosphate synthase activity (molecular function, GO:0008685)
- IspF (2-C-methyl-D-erythritol 2,4-cyclodiphosphate synthase, apicoplast): enables, EXP PMID:11389720

ATP hydrolysis activity (molecular function, GO:0016887)
- ACT2: enables, ISS
- ACT1: enables, ISS

actin binding (molecular function, GO:0003779)
- PFHG_02206: enables, IPI with UniProtKB:P60709 PMID:19000816

actin filament binding (molecular function, GO:0051015)
- P86292: NOT enables, IMP PMID:15975905

actin monomer binding (molecular function, GO:0003785)
- P86292: enables, IMP PMID:15975905
- P86293: enables, ISS
- PFHG_02206: enables, IMP PMID:19000816

aspartic-type endopeptidase activity (molecular function, GO:0004190)
- PMII: enables, IDA PMID:8844673; enables, IDA PMID:11782538; enables, IDA PMID:15574427
- PMIII: enables, IDA PMID:11782538
- PMI: enables, IDA PMID:8844673
- PMIV: enables, IDA PMID:11782538; enables, IDA PMID:16452306

metalloendopeptidase activity (molecular function, GO:0004222)
- FLN: enables, IDA PMID:10542284

phospholipid binding (molecular function, GO:0005543)
- PFHG_02206: enables, IMP PMID:19000816

structural constituent of cytoskeleton (molecular function, GO:0005200)
- ACT2: enables, ISS
- ACT1: enables, IDA PMID:15670824

acquisition of nutrients from host (biological process, GO:0044002)
- PMII: involved in, IDA PMID:8844673; involved in, IDA PMID:11782538; involved in, IDA PMID:15574427
- PMIII: involved in, IDA PMID:11782538
- PMI: involved in, IDA PMID:8844673
- FLN: involved in, IDA PMID:10542284
- PMIV: involved in, IDA PMID:11782538; involved in, IDA PMID:16452306

actin cytoskeleton organization (biological process, GO:0030036)
- P86292: involved in, IMP PMID:15975905
- P86293: involved in, ISS
- PFHG_02206: involved in, IMP PMID:19000816

cytoplasmic actin-based contraction involved in cell motility (biological process, GO:0060327)
- P86292: involved in, IMP PMID:15975905
- P86293: involved in, ISS
- PFHG_02206: involved in, IMP PMID:19000816

symbiont-mediated actin polymerization-dependent cell-to-cell migration in host (biological process, GO:0070360)
- ACT2: involved in, ISS
- ACT1: involved in, IMP PMID:15670824

Organism: Plasmodium falciparum HB3
